# negative regulation of mesenchymal cell proliferation

Organism: Homo sapiens
Source: miEAA, miRPathDB GO Biological process mature

microRNAs (2):
hsa-miR-155-5p hsa-miR-624-3p
